Organism: Saccharomyces cerevisiae
Source: YeastEnrichr library GO Biological Process 2018
Set type: genes annotated to a Gene Ontology biological process

Genes (29):
RRP4, RRP6, PAF1, CTR9, RRP45, MTR4, RRP46, SKI6, PAP1, RTF1, MTR3, PXR1, REF2, SWD2, RRP40, LRP1, PTI1, TRF5, RRP43, YSH1, NRD1, SEN1, CBF5, RRP42, NAB3,
PAP2, NOP1, CSL4, DIS3

Gene set: snoRNA 3'-end processing (GO:0031126)
